18178870-Table2
Homo sapiens, Harmonizome dataset GeneSigDB Published Gene Signatures

Study: PMID:18178870
Link: http://genesigdb.org/genesigdb/signaturedetail.jsp?signatureId=18178870-Table2
Set type: PubMedID
Association: gene-PubMedID associations by PubMedID of publication reporting gene signature
Measurement: association by data aggregation

Genes (33):
- ASNS (asparagine synthetase (glutamine-hydrolyzing))
- CD44 (CD44 molecule (IN blood group))
- CTH (cystathionine gamma-lyase)
- GCNT2 (glucosaminyl (N-acetyl) transferase 2 (I blood group))
- GFI1 (growth factor independent 1 transcriptional repressor)
- GIMAP3P (GTPase, IMAP family member 3 pseudogene)
- GPT2 (glutamic--pyruvic transaminase 2)
- GZMH (granzyme H)
- HEMGN (hemogen)
- HIC1 (HIC ZBTB transcriptional repressor 1)
- ICOS (inducible T cell costimulator)
- IL10 (interleukin 10)
- IL18R1 (interleukin 18 receptor 1)
- IL24 (interleukin 24)
- IL7R (interleukin 7 receptor)
- LILRB4 (leukocyte immunoglobulin like receptor B4)
- LMNA (lamin A/C)
- LZTFL1 (leucine zipper transcription factor like 1)
- P2RX4 (purinergic receptor P2X 4)
- PLXNC1 (plexin C1)
- PRNP (prion protein (Kanno blood group))
- RGCC (regulator of cell cycle)
- SDCBP2 (syndecan binding protein 2)
- SELL (selectin L)
- SEMA4A (semaphorin 4A)
- SERPINE2 (serpin family E member 2)
- SPRED2 (sprouty related EVH1 domain containing 2)
- ST6GAL1 (ST6 beta-galactoside alpha-2,6-sialyltransferase 1)
- ST8SIA4 (ST8 alpha-N-acetyl-neuraminide alpha-2,8-sialyltransferase 4)
- STRA6 (signaling receptor and transporter of retinol STRA6)
- TGM2 (transglutaminase 2)
- TRIB2 (tribbles pseudokinase 2)
- XDH (xanthine dehydrogenase)
